Organism: Homo sapiens
Source: Harmonizome dataset Sanger Dependency Map Cancer Cell Line Proteomics
Set type: cell line
Association: gene-cell line associations by differential expression of genes across cell lines
Measurement: protein expression by mass spectrometry

Higher abundance (100):
PRPSAP2, TXNRD1, GSTM3, FLII, LARP4B, MAP2K3, PPP1R21, UBE2Z, TOM1L2, EFR3A, ZNF185, AHNAK, LIMA1, MLKL, ITGA2, CBX1, MPRIP, DTYMK, COMMD1, ILK, CFAP20, ATF7IP, RAD23B, DST, NEO1,
POP4, PXN, TK1, WRN, KPNB1, PTPRF, SPAG9, MED15, LRRC7, PNO1, CDA, VPS41, VPS25, APPL2, OSBPL8, KIF4A, ALPG, NDC80, RIC8A, CAPN2, EIF6, NSUN4, GTF2H5, TUBB6, MKRN2,
NPEPPS, EPN3, SPTLC1, PDCD6, PEA15, RGS10, KPNA7, FLNC, LOC105378547, WDR44, PSMD2, DAP, RPS3P1, CORO1C, PPME1, NFATC2IP, CAPNS1, CLIC4, EIF4G2, PRTFDC1, PPP1CC, KIF16B, SMCHD1, LLGL1, ALKBH5,
LOC105373020, RFC2, LARP4, POF1B, EHD2, EPN2, TRMT2B, PARVA, SHMT1, DEK, LOC100129924, UAP1, NUP93, PPP4R1, PRPS1, SNAP29, TAX1BP3, SCG2, ECI2, PRKRIP1, CSNK2A2, SMS, CKAP5, DHX38, EDC4

Lower abundance (99):
- ACO2 (aconitase 2)
- ACSS1 (acyl-CoA synthetase short chain family member 1)
- AGPAT1 (1-acylglycerol-3-phosphate O-acyltransferase 1)
- AK3 (adenylate kinase 3)
- AKAP1 (A-kinase anchoring protein 1)
- ARHGEF11 (Rho guanine nucleotide exchange factor 11)
- ATP4A (ATPase H+/K+ transporting subunit alpha)
- ATP5IF1 (ATP synthase inhibitory factor subunit 1)
- B4GALT5 (beta-1,4-galactosyltransferase 5)
- B4GAT1 (beta-1,4-glucuronyltransferase 1)
- BCKDHB (branched chain keto acid dehydrogenase E1 subunit beta)
- BOLA3 (bolA family member 3)
- CCDC25 (coiled-coil domain containing 25)
- CCDC97 (coiled-coil domain containing 97)
- CCNH (cyclin H)
- CDC26 (cell division cycle 26)
- CDCA7L (cell division cycle associated 7 like)
- CGREF1 (cell growth regulator with EF-hand domain 1)
- CHD1 (chromodomain helicase DNA binding protein 1)
- CHPF (chondroitin polymerizing factor)
- CLU (clusterin)
- CMC2 (C-X9-C motif containing 2)
- CNST (consortin, connexin sorting protein)
- COL17A1 (collagen type XVII alpha 1 chain)
- COX5A (cytochrome c oxidase subunit 5A)
- COX6A1 (cytochrome c oxidase subunit 6A1)
- CRAT (carnitine O-acetyltransferase)
- DECR1 (2,4-dienoyl-CoA reductase 1)
- DHCR24 (24-dehydrocholesterol reductase)
- DLD (dihydrolipoamide dehydrogenase)
- DZIP3 (DAZ interacting zinc finger protein 3)
- FAS (Fas cell surface death receptor)
- FASTKD5 (FASTK mitochondrial RNA regulator 5)
- FBXL19 (F-box and leucine rich repeat protein 19)
- FKBP14 (FKBP prolyl isomerase 14)
- FLAD1 (flavin adenine dinucleotide synthetase 1)
- GDAP1 (ganglioside induced differentiation associated protein 1)
- GPC6 (glypican 6)
- GSKIP (GSK3B interacting protein)
- GTPBP10 (GTP binding protein 10)
- HAUS7 (HAUS augmin like complex subunit 7)
- HIGD2A (HIG1 hypoxia inducible domain family member 2A)
- HSPD1 (heat shock protein family D (Hsp60) member 1)
- IFT25 (intraflagellar transport 25)
- INPP5D (inositol polyphosphate-5-phosphatase D)
- INTS3 (integrator complex subunit 3)
- IRS1 (insulin receptor substrate 1)
- KDM4A (lysine demethylase 4A)
- KEAP1 (kelch like ECH associated protein 1)
- KRT74 (keratin 74)
- KRT76 (keratin 76)
- KRT79 (keratin 79)
- LAMB1 (laminin subunit beta 1)
- LOC101927523
- LOC102723922
- LONP1 (lon peptidase 1, mitochondrial)
- LYPLA1 (lysophospholipase 1)
- LYRM2 (LYR motif containing 2)
- MCCC1 (methylcrotonyl-CoA carboxylase subunit 1)
- MDH2 (malate dehydrogenase 2)
- MEA1 (male-enhanced antigen 1)
- MECP2 (methyl-CpG binding protein 2)
- MKRN1 (makorin ring finger protein 1)
- MRPL43 (mitochondrial ribosomal protein L43)
- MSH3 (mutS homolog 3)
- MTND2P3 (MT-ND2 pseudogene 3)
- MUC16 (mucin 16, cell surface associated)
- NBEAL1 (neurobeachin like 1)
- NFKBIB (NFKB inhibitor beta)
- NGFR (nerve growth factor receptor)
- NSUN5 (NOP2/Sun RNA methyltransferase 5)
- PCK2 (phosphoenolpyruvate carboxykinase 2, mitochondrial)
- PEX26 (peroxisomal biogenesis factor 26)
- PKHD1 (PKHD1 ciliary IPT domain containing fibrocystin/polyductin)
- PLEKHO2 (pleckstrin homology domain containing O2)
- PNKD (PNKD metallo-beta-lactamase domain containing)
- POU6F2 (POU class 6 homeobox 2)
- PSMC3IP (PSMC3 interacting protein)
- PSTPIP2 (proline-serine-threonine phosphatase interacting protein 2)
- RAB33B (RAB33B, member RAS oncogene family)
- RABGGTA (Rab geranylgeranyltransferase subunit alpha)
- RFT1 (RFT1 glycolipid translocator homolog)
- RIOK1 (RIO kinase 1)
- RPP25L (ribonuclease P/MRP subunit p25 like)
- RTN4IP1 (reticulon 4 interacting protein 1)
- SH3BP4 (SH3 domain binding protein 4)
- SMYD3 (SET and MYND domain containing 3)
- SNIP1 (Smad nuclear interacting protein 1)
- STXBP4 (syntaxin binding protein 4)
- SYTL2 (synaptotagmin like 2)
- TMEM63A (transmembrane protein 63A)
- UBAC1 (UBA domain containing 1)
- UNC119B (unc-119 lipid binding chaperone B)
- UNK (unk zinc finger)
- USE1 (unconventional SNARE in the ER 1)
- ZC3H13 (zinc finger CCCH-type containing 13)
- ZDHHC20 (zDHHC palmitoyltransferase 20)
- ZFP36L1 (ZFP36 like 1 zinc finger CCCH-type)
- ZNF800 (zinc finger protein 800)

Set: SN12C
Link: https://cellmodelpassports.sanger.ac.uk/passports/SIDM00094
